# gamma-Linolenic acid

Organism: Homo sapiens
Source: DSigDB
Evidence: ChEMBL activity

Targets (1):
- KAT2A (lysine acetyltransferase 2A): Potency 14125.4 nM
